Glycyrrhiza echinata: curated Gene Ontology annotations
Source: UniProt-GOA
Evidence codes: EXP inferred from experiment; IDA direct assay; ISS sequence or structural similarity

2-hydroxyisoflavanone dehydratase activity (molecular function, GO:0033987)
- HIDM (2-hydroxyisoflavanone dehydratase): enables, IDA PMID:15734910

carboxylesterase activity (molecular function, GO:0106435)
- HIDM: enables, IDA PMID:15734910

flavanone 2-hydroxylase activity (molecular function, GO:0033771)
- CYP93B1 ((2S)-flavanone 2-hydroxylase): enables, EXP PMID:9708921

isoflavone 4'-O-methyltransferase activity (molecular function, GO:0030746)
- HI4'OMT (Isoflavone 4'-O-methyltransferase): enables, IDA PMID:12610212

isoflavone 7-O-methyltransferase activity (molecular function, GO:0033800)
- D7OMT (Isoflavone 7-O-methyltransferase): enables, IDA PMID:12610212

naringenin 2-hydroxylase activity (molecular function, GO:0102469)
- CYP93B1: enables, EXP PMID:9708921

oxidoreductase activity, acting on paired donors, with incorporation or reduction of molecular oxygen, NAD(P)H as one donor, and incorporation of one atom of oxygen (molecular function, GO:0016709)
- CYP93C2 (2-hydroxyisoflavanone synthase): enables, IDA PMID:10557230

oxidoreductase activity, acting on paired donors, with incorporation or reduction of molecular oxygen, reduced flavin or flavoprotein as one donor, and incorporation of one atom of oxygen (molecular function, GO:0016712)
- CYP93B1: enables, IDA PMID:9708921

pterocarpan synthase activity (molecular function, GO:0140859)
- PTS1 (Pterocarpan synthase 1): enables, EXP PMID:28394400

trans-cinnamate 4-monooxygenase activity (molecular function, GO:0016710)
- CYP73A14 (Trans-cinnamate 4-monooxygenase): enables, ISS

isoflavonoid biosynthetic process (biological process, GO:0009717)
- CYP93C2: involved in, IDA PMID:10557230
- HIDM: involved in, IDA PMID:15734910
- D7OMT: involved in, IDA PMID:12610212

isoflavonoid metabolic process (biological process, GO:0046287)
- HIDM: involved in, IDA PMID:15734910

isoflavonoid phytoalexin biosynthetic process (biological process, GO:0009701)
- HI4'OMT: involved in, IDA PMID:12610212

intracellular membrane-bounded organelle (cellular component, GO:0043231)
- CYP93C2: located in, IDA PMID:10557230
